Organism: Mus musculus
Source: Alliance of Genome Resources disease annotations
Evidence codes: TAS traceable author statement

Associated genes (3):
- b2b3077Clo: implicated, TAS (b2b3077Clo)
- Dnaaf4 (dynein axonemal assembly factor 4): implicated, TAS (Dnaaf4<b2b811.1Clo>)
- Wnt5a (WNT family member 5A): implicated, TAS (Wnt5a<b2b3077.1Clo>)

Further genes annotated to more specific terms (5):
Ror2, Dvl3, Nxn, Prickle1, Dvl1

Disease: Robinow syndrome
A syndrome characterized by mild to moderate short stature due to growth delays after birth, distinctive craniofacial abnormalities, skeletal malformations and genital abnormalities.
Identifier: DOID:0060254
Synonyms: acral dysostosis with facial and genital abnormalities; autosomal dominant Robinow syndrome; fetal face syndrome; mesomelic dwarfism-small genitalia syndrome; Robinow dwarfism; Robinow-Silverman-Smith syndrome
Parent terms: is a autosomal genetic disease; is a syndrome; is a Urogenital Abnormalities; is a Congenital Limb Deformities; is a Dwarfism; is a Craniofacial Abnormalities
Child terms with annotated genes: autosomal recessive Robinow syndrome (2); autosomal dominant Robinow syndrome 2 (1); autosomal dominant Robinow syndrome 1 (1); autosomal dominant Robinow syndrome 3 (1); autosomal recessive Robinow syndrome 2 (1)
